Set: acrocyanosis
Species: Homo sapiens
Database: Harmonizome dataset HPO Gene-Disease Associations
Link: http://compbio.charite.de/hpoweb/showterm?id=HP:0001063
Set type: phenotype
Association: gene-phenotype associations by mapping disease genes to disease phenotypes
Measurement: association by data aggregation

Genes (31):
- CCN2 (cellular communication network factor 2)
- CALR (calreticulin)
- CDKL5 (cyclin dependent kinase like 5)
- TNXB (tenascin XB)
- MECP2 (methyl-CpG binding protein 2)
- AGXT (alanine--glyoxylate aminotransferase)
- TGFB1 (transforming growth factor beta 1)
- TREX1 (three prime repair exonuclease 1)
- PTPN22 (protein tyrosine phosphatase non-receptor type 22)
- LBR (lamin B receptor)
- CAV1 (caveolin 1)
- SEPTIN9 (septin 9)
- PAX3 (paired box 3)
- CEP126 (centrosomal protein 126)
- CPLANE1 (ciliogenesis and planar polarity effector complex subunit 1)
- FOXG1 (forkhead box G1)
- LMNA (lamin A/C)
- ELP1 (elongator acetyltransferase complex subunit 1)
- KIAA0319L (KIAA0319 like)
- ADA2 (adenosine deaminase 2)
- MVK (mevalonate kinase)
- ZMPSTE24 (zinc metallopeptidase STE24)
- IRF5 (interferon regulatory factor 5)
- FUCA1 (alpha-L-fucosidase 1)
- HLA-DRB1 (major histocompatibility complex, class II, DR beta 1)
- COL3A1 (collagen type III alpha 1 chain)
- NTNG1 (netrin G1)
- CCR6 (C-C motif chemokine receptor 6)
- DNASE1L3 (deoxyribonuclease 1L3)
- SH2B3 (SH2B adaptor protein 3)
- THPO (thrombopoietin)
